Nijmegen breakage syndrome
Homo sapiens, Enrichr library Jensen DISEASES

Set type: genes associated with a disease
Resource: http://diseases.jensenlab.org/

Genes (22):
- ATM (ATM serine/threonine kinase)
- ATR (ATR checkpoint kinase)
- BRCA1 (BRCA1 DNA repair associated)
- CHEK1 (checkpoint kinase 1)
- CHEK2 (checkpoint kinase 2)
- KPNA2 (karyopherin subunit alpha 2)
- LIG4 (DNA ligase 4)
- MDC1 (mediator of DNA damage checkpoint 1)
- MRE11 (MRE11 double strand break repair nuclease)
- NBN (nibrin)
- NHEJ1 (non-homologous end joining factor 1)
- OSGIN2 (oxidative stress induced growth inhibitor family member 2)
- RAD18 (RAD18 E3 ubiquitin protein ligase)
- RAD50 (RAD50 double strand break repair protein)
- RAD51 (RAD51 recombinase)
- RAD52 (RAD52 DNA repair protein)
- RAD54B (RAD54 homolog B)
- RNF20 (ring finger protein 20)
- RPA2 (replication protein A2)
- TP53 (tumor protein p53)
- TP53BP1 (tumor protein p53 binding protein 1)
- WRN (WRN RecQ like helicase)
